GO term: tRNA wobble uridine modification
Species: Bos taurus
Database: Gene Ontology annotations
Description: The process in which a uridine at position 34 of a tRNA is post-transcriptionally modified. The wobble nucleoside of the tRNA sequence  (position 34) corresponds to the first position of the anticodon.
Identifier: GO:0002098
Parent terms: is a tRNA wobble base modification
Child terms with annotated genes: tRNA wobble position uridine thiolation (6); tRNA wobble base 5-methoxycarbonylmethyl-2-thiouridinylation (2); mitochondrial tRNA wobble uridine modification (3)
Aspect: biological process
Evidence codes: IBA biological aspect of ancestor; IEA electronic annotation; ISS sequence or structural similarity

Genes annotated directly (10):
- ALKBH8 (alkB homolog 8, tRNA methyltransferase): involved in, ISS; IBA; IEA
- CTU1 (cytosolic thiouridylase subunit 1): involved in, IEA; ISS
- CTU2 (cytosolic thiouridylase subunit 2): involved in, IEA; ISS
- ELP3 (elongator acetyltransferase complex subunit 3): involved in, ISS
- ELP4 (elongator acetyltransferase complex subunit 4): involved in, IEA; IBA
- GTPBP3 (GTP binding protein 3, mitochondrial): involved in, IBA
- KTI12 (KTI12 chromatin associated homolog): involved in, IBA
- MOCS3 (molybdenum cofactor synthesis 3): involved in, IEA; ISS
- TRMT9B (tRNA methyltransferase 9B (putative)): involved in, IBA
- URM1 (ubiquitin related modifier 1): involved in, ISS; IEA

Genes annotated directly: involved in, IEA (6):
- CTU1B (cytosolic thiouridylase subunit 1B)
- ELP1 (elongator acetyltransferase complex subunit 1)
- ELP2 (elongator acetyltransferase complex subunit 2)
- ELP5 (elongator acetyltransferase complex subunit 5)
- ELP6 (elongator acetyltransferase complex subunit 6)
- MTO1 (mitochondrial tRNA translation optimization 1)

Further genes annotated to more specific terms (3):
DPH3, MPST, TRMU
